Organism: Homo sapiens
Source: Harmonizome dataset GO Biological Process Annotations 2025
Set type: biological process
Association: gene-biological process associations from curated gene annotations
Measurement: association by literature curation

Genes (109):
ADIPOQ, AKT1, AKT2, AP3S1, APPL1, BAIAP2, BCAR1, BCAR3, BGLAP, C2CD5, CAPN10, CAV2, CEACAM1, CPEB1, CPEB2, DENND4C, ENPP1, EPRS1, FER, FOXC2, FOXO1, FOXO4, GOLT1A, GPLD1, GRB10,
GRB14, GRB2, GRB7, GSK3A, GSK3B, HDAC5, HDAC9, IDE, IGF1, IGF1R, IGF2, INHBB, INPP5K, INS, INSIG1, INSIG2, INSR, INSRR, IRS1, IRS2, IRS4, KAT2B, LPIN1, LPIN2, LPIN3,
MAP4K2, MAPKAP1, MTCL2, MTOR, MYO5A, NAMPT, OTOP1, PARP1, PCK1, PCK2, PCSK9, PDE3B, PDK2, PDK4, PDPK1, PHIP, PIGU, PIK3C2A, PIK3CA, PIK3R1, PIK3R2, PIK3R3, PKLR, PKM, PLA2G1B,
PPARG, PRKCI, PRKCZ, PRKDC, PROC, PTPN2, RAB10, RAB13, RAB31, RAB8A, RARRES2, RHOQ, RPS6KB1, SELENOS, SH2B2, SHC1, SLC25A33, SLC27A1, SLC27A4, SLC2A4, SLC39A14, SOCS4, SORBS1, STXBP4, SYAP1,
TBC1D4, TRARG1, TRIB3, USF1, VAMP2, XBP1, ZDHHC7, ZFP36L1, ZNF106

Gene set: cellular response to insulin stimulus
Any process that results in a change in state or activity of a cell (in terms of movement, secretion, enzyme production, gene expression, etc.) as a result of an insulin stimulus. Insulin is a polypeptide hormone produced by the islets of Langerhans of the pancreas in mammals, and by the homologous organs of other organisms. (Gene Ontology, GO_0032869)
Link: http://amigo.geneontology.org/amigo/term/GO:0032869
